Set: PMC10002674-media-2.xlsx-Tmp Export tabular-Table S2 Differentially Up- And Down- Regulated Top 100 Genes In AML Cells Upon IFNγ Treatment Determined By Single Cell RNA Sequencing
Species: Homo sapiens
Database: Enrichr library Rummagene signatures
Study: PMC10002674
Set type: gene sets mined from supplementary tables of open-access papers
Resource: https://rummagene.com/

Labelled up (197):
TYMP, CRIP1, PALLD, RSAD2, SLC40A1, PSTPIP2, CCNG2, TAP1, H4C13, SSBP3, RPL37AP8, APOL1, ST8SIA4, KRABD5, UBE2L6, PIM1, IFI30, LDLRAD4, PRPS2, RXRA, OAS2, RPS28, H4C1, RTP4, H4C5,
TAP2, H4C14, RASAL2, PARP14, PECAM1, FBXO6, SERINC5, H4C11, GBP5, SRGAP3, FAM43A, RPL34, IVNS1ABP, ZFP36L1, TTC29, SORL1, TCAF2C, RPS29, CASP1, ZFP36L2, LAP3, H4C9, GCH1, TOMM7, IRF8,
RPS21, RPL36, MTHFD2, ATP9A, RELL1, ELOVL6, STN1, TMEM51, SOD2, RPL39, ATP8A1, IER5L, APOL3, ITGA5, CXCR4, GADD45B, TCAF2, IRF9, H4C12, H4C3, ERMP1, HPGD, MX1, LRRC28, APOL2,
RALB, IFI44, A1BG, NAMPT, MIDN, PTPRE, DYNLT5, RPS27, IL7R, ATP2B4, H4C2, IRF1, ADGRE2, NRG4, CALHM6, MAMDC2, H4C16, ZNF267, APOL6, RGS18, XAF1, GBP1, DDX60, DPYSL2, NEXN,
H4C8, RPL35A, DDIT4, RGS10, TRAFD1, SERPING1, RGS1, AMPD3, DOK2, OAS1, IRF7, H4C6, DTX3L, OLIG1, MEIS1, LACTB, SAMD9L, PASK, STAT2, TP53I11, ST8SIA6, WARS1, MYB, RPL37, PSMB8,
CD93, CD34, BST2, VAMP5, IFI35, GBP3, MS4A7, POU2F2, MYCN, STAT1, ATP2A3, GNG2, AFF3, CD52, H4C15, GAB3, GBP2, EPSTI1, ISG20, RPL38, NRIP1, MX2, APOL4, MLKL, IGSF10,
SAMHD1, IFITM3, CEP41, SSPN, IL16, TNFSF10, H4C4, SBNO2, NLRC5, FOS, ADGRE5, PROM1, MSRB1, PLEC, FAS, DHRS3, RNF213, TMEM256, TSC22D3, PSME2, GIMAP7, MN1, SOX4, CA5B, ALPK1,
CD38, PRAM1, EGR1, TRIM69, P2RX7, FSCN1, MT-ND3, CIBAR1, CEBPB, EMP1, TNFSF13B, PSMB9, PARP9, GIMAP8, CMPK2, OAS3, IFI44L, TMEM140, IFIT3, RPL37A, IFITM1, TMEM120B
